Gene list: L-serine catabolic process (GO:0006565)
Species: Drosophila melanogaster
Database: FlyEnrichr library GO Biological Process GeneRIF
Set type: genes linked to the term through PubMed papers that mention both

Genes (14):
SAK, Bub1, Gfrl, ana2, PPO1, POSH, hpo, yki, Abl, mav, N, dpp, Ret, wg
